# GO0006396 rna processing

Organism: Mus musculus
Source: miEAA, miRWalk GO mature

microRNAs (11):
mmu-miR-340-5p, mmu-miR-301b-3p, mmu-miR-17-5p, mmu-miR-124-3p, mmu-miR-149-5p, mmu-miR-30e-5p, mmu-miR-541-5p, mmu-miR-362-5p, mmu-miR-34b-5p, mmu-miR-181a-5p, mmu-miR-136-5p
